Disease: PMP22-RAI1 contiguous gene duplication syndrome
Species: Homo sapiens
Database: Orphanet rare diseases and associated genes
Description: A rare partial duplication of the long arm of chromosome 17 characterized by a combination of features of 17p11.2 microduplication syndrome and Charcot-Marie-Tooth disease type 1A. Patients present with infantile onset of global developmental delay, hypotonia, feeding difficulties, and failure to thrive, as well as childhood onset of peripheral neuropathy with distal extremity weakness or atrophy, gait impairment, sensory loss, reduced or absent deep tendon reflexes of the ankles, and foot deformities. Facial dysmorphism, cardiac and renal anomalies, and syringomyelia may also be observed.
Identifier: ORPHA:477817
Parent terms: is a Partial duplication of the long arm of chromosome 17 syndrome; is a Multiple congenital anomalies/dysmorphic syndrome-intellectual disability; is a Autosomal dominant hereditary demyelinating motor and sensory neuropathy; is a Genetic multiple congenital anomalies/dysmorphic syndrome-intellectual disability

Associated genes (1):
- RAI1 (retinoic acid induced 1): role in the phenotype, PMID:26544804
